# CTP biosynthetic process (GO:0006241)

Organism: Mus musculus
Source: miEAA, GO Annotations indirect mature

microRNAs (6):
- mmu-miR-1195
- mmu-miR-3089-5p
- mmu-miR-376c-3p
- mmu-miR-5135
- mmu-miR-758-3p
- mmu-miR-804
